Organism: Homo sapiens
Source: ChEA3 tissue library, fibroblast
Content: genes co-expressed with the factor in samples of this tissue

Co-expressed genes (300):
SRARP, BOLA2B, RP11-333E13.4, TTLL9, PEX16, MRPL36, HNRNPA1P30, COQ4, GAN, PSMB7, TTLL10, SSX5, MAGEA10, ADGRD2, MRPS26, SLC38A3, POLR2H, CNGA1, ABO, FBXO46, SNRPD2, DGAT2, PRKCZ, AC092638.2, ALOX12P2,
NDUFS3, RP11-638L3.4, HAX1, UCN3, UQCC4, MZT2A, CTD-2623H2.7, PCYT1B, KLF15, OR7E148P, RP11-350E12.5, RBBP8P1, ESR2, ANKRD34A, ADCYAP1R1, AICDA, FOXI2, KRTAP4-16, GAD2, RP11-252A24.2, PAM16, ARK2C, PCBD2, C19orf25, PSMD13,
RP11-329N22.2, IFNL3P1, TECR, BMS1P17, WDR73, PRPSAP2, NAA38, KLRK1, COX8A, CSPG5, ICAM2, SPMIP5, FIS1, KCNK10, TMEM116, ZFAND4, SCLY, PDCD2L, STAR, CYC1, NTNG2, CCDC32, EXOSC4, DPF1, TSPAN32,
HTR3B, CCDC24, TMEM41A, GABRA3, NDE1P2, RBMY2FP, GDF7, RP11-104G3.2, LMNTD1, MAST1, TBX19, GSTO2, MAFA, RP11-536C10.3, SLC16A10, TCEANC, EXOC3L4, ASRGL1, TMPRSS11B, MOBP, RP11-347J14.4, FANCE, SRRM1P2, CIAO2B, BRMS1,
BPIFB1, OLA1P2, DPF2, CEACAM5, OR9N1P, ZNF18, ASNSP3, ZNF587B, ATP5MC1, ART2P, EDRF1, ZNF19, DCAKD, STEEP1, MRPL55, RP11-96F8.1, NPFFR1, MRPL43, SAMM50, GCAT, PRR29, NDUFB7, EXO5, GTF3C5, RIPPLY3,
NDUFB9, ROMO1, NDRG2, RP1-296G17.3, PSMB3, CENPV, LMOD2, GTF2H2, NDUFAB1, SLC25A41, SLC19A3, DGCR6L, KCNT1, NHP2, ADGRF2P, BORCS8, TIMM23, CHAF1B, LCE1B, HARS1, HS3ST4, RAB11AP1, GAB3, CLDN19, RP5-928E24.4,
NOSIP, WDR97, CHMP4C, NEDD8, CACNG8, CCDC30, SLC14A2, SSBP1, RHBG, GUSBP1, KCTD6, TMC7, SGPL1, FYB2, CD180, UNGP1, MESP2, EIF6, CNTNAP5, AFF2, HMCN2, STYXL1, HERC2P3, STARD10, PROSER3,
PET117, ERLIN2, BABAM1, MEIOC, CES3, UROS, FRMPD3, FAM181B, ZNF492, RP11-570L14.1, RP11-527L4.9, RP11-959F10.5, AP1S3, APBA3, HES2, DCDC2, BCAM, RP11-2C24.5, CATSPER2P1, FAM135B, RP11-305F5.2, ADAMTS18, AKIP1, LDHB, CHRNA5,
FAM197Y9, MRPL21, MTG1, CRB1, AP4B1, SIGLEC10, INO80C, PELO, SHISA6, GIMAP2, EXOSC6, ZNF571, ADPRHL1, LAMB4, ARHGAP42P5, ASGR1, EFCAB5, CTC-281F24.3, NIBAN3, TMEM170A, NICN1, ATOH7, AC007040.11, CRX, OTOA,
EXOSC1, HDC, AC113404.1, PCNAP1, ATP5F1C, USE1, ABHD17AP6, AC004019.10, CIDECP1, ZBP1, TECTB, EIPR1, LMX1A, RPS15, TMEM105, EMCN, MRPL27, TMEM256, SPRR2E, GPHN, RIMS3, RFXANK, SHPRH, NME1, PAX2,
TAC4, TRMT9B, AKR1C8, FCGR3B, GOLGA2P6, PGLYRP2, NMI, DDX56, ACOT8, RANGRF, DMRTB1, CLN6, PGAM1P11, L3MBTL4, TCEANC2, ZNF284, PPIAP19, AC140725.8, PDE6D, DUTP4, AC115115.4, RP11-558F24.2, PSD4, RP11-51E20.1, RPS5,
SRSF7, CENPUP2, OR4K5, RPL6P21, RPL23AP22, AC110754.3, IGKV3OR22-2, SLC29A4P1, KLF8P1, CBX1P5, MRPS15, OR10V3P, RP5-964H19.2, FASTKD4, LIPT2, TRAPPC2, CST8, GTF2H2C, MEP1AP4, NDUFS5, AF165138.7, JAKMIP2, CDK4P1, TACO1, PSPN

Transcription factor: ZNF346 (zinc finger protein 346)
